# post-embryonic eye morphogenesis

Organism: Gallus gallus
Source: Gene Ontology annotations
Aspect: biological process
Evidence codes: IEA electronic annotation

The process, occurring after embryonic development, by which the anatomical structures of the eye are generated and organized. The eye is the organ of sight.

Genes annotated directly (2):
- EFEMP1 (EGF containing fibulin like extracellular matrix protein 1): involved in, IEA
- FBN1 (fibrillin 1): involved in, IEA

Identifier: GO:0048050
Parent terms: is a eye morphogenesis
